TG(14:1(9Z)/20:3n6/18:1(11Z))
Homo sapiens, Harmonizome dataset HMDB Metabolites of Enzymes

Link: http://www.hmdb.ca/metabolites/HMDB48140
Set type: metabolite
Association: protein-metabolite associations by manual literature curation
Measurement: association by literature curation

Genes (34):
MOGAT3, CPT1A, PNLIPRP2, PLB1, APOB, APOA5, PNLIPRP1, LPL, APOE, APOA4, LIPG, P4HB, APOA1, DGAT1, CPT1B, CPT2, PNPLA4, LIPE, DGAT2, PNLIP, LIPF, MGLL, PNPLA3, MOGAT1, CEL,
CETP, MOGAT2, SLC27A1, CES1, LIPA, CD36, MTTP, LIPC, APOC3
